germinal center formation
Bos taurus, Gene Ontology annotations

The process in which germinal centers form. A germinal center is a specialized microenvironment formed when activated B cells enter lymphoid follicles. Germinal centers are the foci for B cell proliferation and somatic hypermutation.

Identifier: GO:0002467
Parent terms: is a adaptive immune response based on somatic recombination of immune receptors built from immunoglobulin superfamily domains; is a anatomical structure formation involved in morphogenesis
Aspect: biological process
Evidence codes: IEA electronic annotation; ISS sequence or structural similarity

Genes annotated directly (4):
- ADAM17 (ADAM metallopeptidase domain 17): involved in, IEA
- BCL6 (BCL6 transcription repressor): involved in, ISS PMID:12354385
- KLHL6 (kelch like family member 6): involved in, IEA
- MEF2C (myocyte enhancer factor 2C): involved in, ISS
